# abnormal nephron number

Organism: Mus musculus (genes given as human orthologs)
Source: Harmonizome dataset MPO Gene-Phenotype Associations
Set type: phenotype
Association: gene-phenotype associations from phenotyping studies of knockout mice
Measurement: association by various assays depending on phenotype

anomaly in the total number of the filtering units of the kidney; nephron number can be used as an index of the efficiency of ureteric branching and nephrogenesis (Mammalian Phenotype Ontology, MP_0011289)

Genes (17):
- TCF21 (transcription factor 21)
- GDNF (glial cell derived neurotrophic factor)
- CDH6 (cadherin 6)
- ILK (integrin linked kinase)
- FGF7 (fibroblast growth factor 7)
- BMPER (BMP binding endothelial regulator)
- GNE (glucosamine (UDP-N-acetyl)-2-epimerase/N-acetylmannosamine kinase)
- DLG1 (discs large MAGUK scaffold protein 1)
- PAX2 (paired box 2)
- SIX2 (SIX homeobox 2)
- TRPS1 (transcriptional repressor GATA binding 1)
- PTGS2 (prostaglandin-endoperoxide synthase 2)
- BCL2 (BCL2 apoptosis regulator)
- PBX1 (PBX homeobox 1)
- BMP7 (bone morphogenetic protein 7)
- GDF11 (growth differentiation factor 11)
- FGFR2 (fibroblast growth factor receptor 2)

Link: http://www.informatics.jax.org/searches/Phat.cgi?id=MP:0011289
